glucose 6-phosphate:phosphate antiporter activity
Macaca mulatta, Gene Ontology annotations

Enables the transfer of a solute or solutes from one side of a membrane to the other according to the reaction: glucose 6-phosphate(out) + phosphate(in) = glucose 6-phosphate(in) + phosphate(out).

Identifier: GO:0061513
Synonyms: glucose 6-phosphate:inorganic phosphate antiporter activity
Parent terms: is a glucose-6-phosphate transmembrane transporter activity; is a hexose-phosphate:phosphate antiporter activity
Aspect: molecular function
Evidence codes: IBA biological aspect of ancestor; IEA electronic annotation

Genes annotated directly (4):
- LOC114669760: enables, IBA; IEA
- SLC37A1 (solute carrier family 37 member 1): enables, IEA; IBA
- SLC37A2 (solute carrier family 37 member 2): enables, IEA; IBA
- SLC37A4 (solute carrier family 37 member 4): enables, IEA; IBA
